positive regulation of synaptic transmission, cholinergic
Gallus gallus, Gene Ontology annotations

Any process that activates, maintains or increases the frequency, rate or extent of cholinergic synaptic transmission, the process of communication from a neuron to another neuron across a synapse using the neurotransmitter acetylcholine.

Identifier: GO:0032224
Synonyms: up regulation of synaptic transmission, cholinergic; up-regulation of synaptic transmission, cholinergic; upregulation of synaptic transmission, cholinergic
Parent terms: is a regulation of synaptic transmission, cholinergic; is a positive regulation of synaptic transmission
Regulates: positively regulates synaptic transmission, cholinergic
Aspect: biological process
Evidence codes: IBA biological aspect of ancestor; IEA electronic annotation

Genes annotated directly (2):
- NALCN (sodium leak channel, non-selective): involved in, IBA
- APP (amyloid beta precursor protein): involved in, IEA
